Organism: Mus musculus
Source: Enrichr library MGI Mammalian Phenotype Level 4 2024
Set type: genes associated with a phenotype
Resource: http://www.informatics.jax.org/

Genes (39):
Alkbh1, Alpl, Amelx, Antxr1, Arl6, Barx1, Bcl11b, Chst14, Clcn5, Col10a1, Ctsk, Eda, Fgf9, Fuz, Gja1, Gli3, Irf6, Irx1, Lama5, Lrp4, Lrp6, Map3k11, Mmp14, Nectin1, Nf2,
Nfic, Nkx2-3, Osr2, Pax9, Rspo2, Runx2, Sim2, Smg1, Sp3, Sp6, Spry2, Stag1, Tnn, TP63

Gene list: Abnormal Tooth Development MP:0000116
